# dTTP diphosphatase activity

Organism: Pseudomonas aeruginosa PAO1
Source: Gene Ontology annotations
Aspect: molecular function
Evidence codes: IEA electronic annotation

Catalysis of the reaction: dTTP + H2O = dTMP + H+ + diphosphate.

Genes annotated directly (1):
- PA4478 (hypothetical protein): enables, IEA

Identifier: GO:0036218
Synonyms: dTTP pyrophosphatase activity
Parent terms: is a nucleoside triphosphate diphosphatase activity
